Organism: Xenopus laevis
Source: Alliance of Genome Resources disease annotations
Evidence codes: IEA electronic annotation

Associated genes (2):
- app.L (amyloid beta precursor protein L homeolog): implicated via orthology, IEA based on APP (Hsa)
- app.S (amyloid beta precursor protein S homeolog): implicated via orthology, IEA based on APP (Hsa)

Disease: traumatic brain injury
A brain disease that is characterized by brain dysfunction caused by an outside force, usually a violent blow to the head.
Identifier: DOID:0081292
Synonyms: Brain Trauma; brain traumas; TBI (Traumatic Brain Injury); Traumatic Brain Injuries; Traumatic Encephalopathies; traumatic encephalopathy
Parent terms: is a Brain Injuries
